Organism: Drosophila melanogaster
Source: FlyEnrichr library GO Biological Process GeneRIF
Set type: genes linked to the term through PubMed papers that mention both

Genes (14):
- Rab5 (Rab5)
- 3772689
- Fmr1 (Fragile X messenger ribonucleoprotein 1)
- Marf (Mitochondrial assembly regulatory factor)
- Gbp1 (Growth-blocking peptide 1)
- park (parkin)
- Piezo (piezo)
- MCU (Mitochondrial calcium uniporter)
- fz2 (frizzled 2)
- shi (shibire)
- Rab11 (Rab11)
- Itpr (Inositol 1,4,5,-trisphosphate receptor)
- Orai (orai)
- 192347

Gene list: regulation of calcium ion transport (GO:0051924)
